# Trim43b

Organism: Mus musculus
Source: miEAA, miRTarBase mature

microRNAs (16):
- mmu-miR-3071-5p
- mmu-miR-717
- mmu-miR-188-5p
- mmu-miR-3097-3p
- mmu-miR-136-5p
- mmu-miR-1927
- mmu-miR-3473c
- mmu-miR-329-3p
- mmu-miR-148b-3p
- mmu-miR-148a-3p
- mmu-miR-5119
- mmu-miR-1960
- mmu-miR-3103-3p
- mmu-miR-466g
- mmu-miR-152-3p
- mmu-miR-362-3p
